piebaldism
Xenopus laevis, Alliance of Genome Resources disease annotations

An integumentary system disease characterized by congenital absence of melanocytes in areas of the skin and hair that has material basis in heterozygous mutation in the KIT gene on chromosome 4q12.

Identifier: DOID:3263
Synonyms: cutaneous albinism; partial albinism; PBT; piebald trait
Parent terms: is a autosomal dominant disease; is a Albinism
Child terms with annotated genes: Griscelli syndrome (6)
Evidence codes: IEA electronic annotation

Associated genes (4):
- kit.S (KIT proto-oncogene receptor tyrosine kinase S homeolog): implicated via orthology, IEA based on KIT (Hsa)
- snai2.L (snail family transcriptional repressor 2 L homeolog): implicated via orthology, IEA based on SNAI2 (Hsa)
- kit.L (KIT proto-oncogene receptor tyrosine kinase L homeolog): implicated via orthology, IEA based on KIT (Hsa)
- snai2.S (snail family transcriptional repressor 2 S homeolog): implicated via orthology, IEA based on SNAI2 (Hsa)

Further genes annotated to more specific terms (6):
- mlph.L (melanophilin L homeolog)
- myo5a.S (myosin VA S homeolog)
- mlph.S (melanophilin S homeolog)
- rab27a.S (RAB27A, member RAS oncogene family S homeolog)
- rab27a.L (RAB27A, member RAS oncogene family L homeolog)
- myo5a.L (myosin VA L homeolog)
